# Coralyne (chloride)

Organism: Homo sapiens
Source: Probes & Drugs

Targets (10):
- ALDH1A1 (aldehyde dehydrogenase 1 family member A1): biochemical pActivity 4.82
- CASP1 (caspase 1): biochemical pActivity 5.55
- CASP7 (caspase 7): biochemical pActivity 5.5
- CYP3A4 (cytochrome P450 family 3 subfamily A member 4): biochemical pActivity 5.0
- HSD17B10 (hydroxysteroid 17-beta dehydrogenase 10): biochemical pActivity 4.75
- KDM4E (lysine demethylase 4E): biochemical pActivity 4.72
- KMT2A (lysine methyltransferase 2A): biochemical pActivity 4.25
- MAPK1 (mitogen-activated protein kinase 1): biochemical pActivity 4.4
- MAPT (microtubule associated protein tau): biochemical pActivity 5.0
- MEN1 (menin 1): biochemical pActivity 4.25
